PRDX5 (Homo sapiens): relations recorded in MSigDB transcription factor motif sets

PRDX5 has its expression controlled by ATP12A; CDX2; ELK1; FOXA1; FOXF2; FOXM1; GABPA; GABPB1; GABPB2; GATA1; IRF1; IRF2; IRF8; MAZ; MEF2A; ONECUT1; POU1F1; POU3F1; TP53; ZIC1.